Organism: Homo sapiens
Source: ChEA3 tissue library, innate immunity
Content: genes co-expressed with the factor in samples of this tissue

Co-expressed genes (300):
AP000445.1, RP13-580B18.1, RP11-261B23.2, KLF2P1, SETP22, OR5T1, DUX4L18, RP11-175I17.6, CTB-55P19.1, BOLA3P2, RP11-397G17.1, CTC-394G3.1, FAM25EP, RP5-860F19.8, SETP16, RP11-96C23.12, MTND2P6, TMEM202, RP13-395E19.4, CTD-2186M15.1, RP11-49C9.2, RP11-118B18.3, SUDS3P1, FTH1P24, ANKK1,
MRPS10P1, RP3-425C14.6, SI, RAP1AP, NOX1, RP4-675G8.3, TTLL13, ZAR1L, RP11-231C14.6, RAB6D, AC007919.18, RP11-1378G18.1, RP11-727A23.1, PRR9, APOBEC2, RARS2, AC067945.3, POT1, GTF3C3, AC243756.1, RP11-411B10.4, ATE1OSP, WFDC2, RPL7P7, RP11-157K17.5,
NPM1P35, NPM1P29, RLIMP1, HSPA8P14, DUXA, SUMO2P8, SACK1E, SUCLG2P2, RP11-745A24.1, METTL16, RP11-79D8.2, TMEM53, RPL23AP97, MALRD1, ASPG, XXBAC-BPG111L9.11, RPS21P4, CYB561D1, AC005752.10, MTND4P14, TPTE2P1, RP11-5P18.1, PPL, TMEM135, COX4I1P2,
RP11-114G11.3, FMO1, HNRNPA3P9, AC068522.4, ADAM20, SGK2, CYP11A1, RP11-23J9.7, RP11-606M12.1, ZNF567, PRH1, RP11-15J10.8, POU6F1, H2AZP1, RP11-407P15.1, HNRNPKP1, HLF, ZNF624, RP11-1134I14.2, RP11-259G18.3, RP11-548K23.11, THAP8, DND1, KIFBP, PPIAP33,
ZNF391, CMTR2, LRRC43, RPS15AP10, ZNF92, ZSCAN4, PRPF39, AFG1L, RPSAP8, PALM3, SCGB1A1, RP11-686D22.7, ATP6V0A2, ZNF223, RP11-756P10.3, BBS10, ZNF79, COX20P2, MTND5P14, EMCN, ARMH3, ZNF674, FANCD2OS, TMPPE, RBSN,
POLK, GAPVD1, RP11-383G10.3, ZNF557, PPIAP2, ABCC2, IL40, GPATCH1, LIPM, KCNH6, ICE2, PARP11, CFL1P1, AC009977.1, PAOX, ZNF773, KIAA1586, NPY6RP, NPPA, ADAM1B, KLHL27, KCNT1, CTC-454I21.3, RMC1, TRGV3,
GIMAP8, CEBPZ, TGS1, ASH2L, XPC, LDLRAD1, ZNF230, ABCB7, MSANTD4, FASTKD3, STAG3L4, TBC1D23, C16orf82, CTD-2124B8.2, AL513412.1, NUP107, PFN4, SPTLC1, FAM120B, GGPS1, GPX2, STAM, PABPC1P4, SLC30A10, NSFP1,
RPL7P44, PAK1IP1, ANKRD42, ZNF90P1, GIMAP2, RNY4P13, GUSBP1, SEH1L, ZBTB6, FERRY3, KTI12, RP11-204C16.4, KANSL3, GJB7, RP11-483G21.3, PLA2G4F, RMI2, DNAAF2, TBCCD1, NR2C1, SEC22C, RP4-539M6.19, TAF2, CIBAR2, ZNF468,
ARIH2, RP5-1022E24.6, RAB20, RP11-567M21.3, AZI2, NDUFB5P1, TLCD4, RP11-621K7.1, ANKRD22, RP11-163E9.2, RP11-687F6.4, RBBP9, RP1-27O5.3, RNF32, CC2D2B, RP11-767N6.2, CTC-493P15.2, YBX1P4, SHOC2, MIS12, SLC5A1, GOSR2, VENTXP4, SNRNP48, POLR2B,
TRIM64EP, ACTR8, COX20P1, SLC7A9, CEP57L1, OLAH, DUSP11, ERN2, CCDC74B, EIF2A, TMEM209, ZFY, NF2, PRR4, WNK4, RO60, LEKR1, AC005077.14, TACR2, WDR7, CTC-451P13.1, RP11-1070B7.1, RP11-253E3.1, IRF2, ZNF699,
C10orf143, TMPRSS7, RP11-531F16.3, FBXO4, NUP98, UEVLD, RP11-89K11.1, ZFP62, CALHM5, BICRAL, ABCA17P, TMEM242, SCLT1, ZNF776, ZNF585B, PRR23C, HMGB3P20, FAM197Y9, RRN3P1, SLC25A46, RP11-480I12.9, TVP23B, GSTCD, RAD1, ETNK1,
NOS3, SPDYE10, ZNF221, MTND2P12, C8orf74, MIMS1, TRMO, PA2G4P4, ODAD1, CTD-2651B20.5, ABHD18, NUDCD3, UPP2, EXOSC8, RP11-346I3.2, PPP1R12A, CETP, PLEKHG7, GOLGA5, SEC23A, NIPAL1, GTF2IRD2P1, MTCO1P11, RP11-1094M14.8, CACNB2

Transcription factor: ZNF28 (zinc finger protein 28)
